Organism: Mus musculus
Source: miEAA, GO Annotations indirect mature

microRNAs (24):
mmu-let-7b-5p, mmu-miR-10a-5p, mmu-miR-10b-5p, mmu-miR-1195, mmu-miR-1199-5p, mmu-miR-148a-3p, mmu-miR-15a-5p, mmu-miR-298-5p, mmu-miR-29a-3p, mmu-miR-3076-3p, mmu-miR-3089-5p, mmu-miR-324-5p, mmu-miR-327, mmu-miR-339-5p, mmu-miR-340-5p, mmu-miR-3470b, mmu-miR-34b-5p, mmu-miR-539-5p, mmu-miR-665-3p, mmu-miR-706, mmu-miR-709, mmu-miR-804, mmu-miR-876-5p, mmu-miR-96-3p

microRNA set: glucose transmembrane transport (GO:1904659)
